E2F6 (E2F transcription factor 6)
Homo sapiens, ChEA3 tissue library, lung

Content: genes co-expressed with the factor in samples of this tissue

Co-expressed genes (300):
RPL21P112, RP11-465N4.2, TMEM14DP, RP11-771F20.1, RALBP1, ZFHX4, LENG9, ZNF497, RCVRN, CTRL, HMGB1P45, SMARCE1P1, SPRYD3, NCBP3, DAZAP1, RP11-305B6.1, RP11-434D12.1, KBTBD12, HSPA8P18, FGF9, CFL1, GSTM4, MTND1P15, RP11-3D23.1, AOC4P,
DNAAF8, FAM222B, RP11-701I24.1, BCL2L13, PHKG1, ST13P5, NPM1P33, CENPH, NPM1P39, LRRC58, GTF2IRD1, RBM41, TIMM8B, TKFC, SLC7A9, ZNF446, GSTT4, TMEM14B, DDX50, GNB1L, CTC-329H14.1, RABGGTA, HDDC2, COL27A1, RP11-546B8.5,
RP5-994D16.12, SPDYE21, COMMD10, ANP32B, SCO1, MYO19, RNF214, RP11-151F5.2, KCNA4, RP11-464D20.2, EID2, PDAP1, MRE11, WBP4, FUT8, CTD-2290C23.2, HSPA8P7, YBX1P10, EIF5AP2, YBX1P1, PTMA, MAP1S, ASNSD1, RPS6P20, AC006335.11,
PDCD2, SRP54-AS1, FANCM, MTF2, CIB2, GGACT, ACTG1P17, SRP68, DYNC1LI1, SEC61A2, DGCR5, CNIH1, RP11-401E5.2, FTSJ3, CCDC136, HMBS, CCDC43, SNAPC1, IMMP2L, RPL36A-HNRNPH2, PGAM1, MRO, MRRF, RP11-529H20.3, ISG20L2,
NME2, LRRC3, TIMCC, RP11-162A23.5, USP5, RP11-347C12.3, MICOS10, POLR2D, TWNK, TCEAL4, RP3-342P20.2, C11orf68, CENPO, PAQR3, DDIAS, MRPL12, TICRR, ZNF490, GLRX3, PTGR1, MSH6, DENR, ZACN, AS3MT, C3orf62,
POP1, CSTF3, MIEF1, RXYLT1, ZFP30, GAPDHP72, WASF1, UBE2T, NMT1, SART3, RRM2, B4GALNT1, POLR2F, GTPBP4, RP11-475C16.1, WDR62, CDCA2, XRCC5, TNPO1, KPNA2, NOL10, DBF4B, EFTUD2, NOP9, SLC5A6,
NCAPH, SPRTN, RAE1, ZNF771, MRM1, KIF18B, EEF1AKMT3, RUNDC1, FANCG, MELK, MSH2, DUSP12, PA2G4, FANCI, SMNDC1, MCM10, HJURP, RFC5, DHX37, PUS1, QSOX2, AURKA, LIN9, CWC27, FADD,
NCAPG2, COA7, MIXL1, POLR3A, BICD1, PPAT, EIF5P1, IPO4, HOXB5, CKS1B, FSAF1, BUB1, CTPS1, PAICS, BLM, TIMELESS, TEDC2, RP11-367E12.4, BUB1B, CTD-2192J16.22, SUCLG1, EEF1A1P7, SNF8, CIP2A, UQCRH,
SRR, HNRNPAB, EXO1, ZNF281, ENDOV, CYP2B6, TTC27, PUS7, JPT1, MCIDAS, FOXL2, CBX8, LDHB, USP22, PGK1, FKBP3, GART, FANCA, ORC1, GATA4, INCENP, GTF2F2, SF3B2, TBC1D3I, LRPPRC,
COA4, RFC3, NUSAP1, CDC6, ZIK1, MAPK6, NBR2, TFB2M, CCT2, CKAP2L, PRC1, TRIM16, SAE1, ERCC6L, C1QBP, RAD54L, EZH2, FAHD2CP, NOP2, CDC45, ZNF594, APLP1, APOO, CDCA3, PLK1,
NOLC1, SACK1D, TCP11L1, UTP14A, NOL11, POLR1B, DDX31, TRMT5, FBL, ETV4, DEPDC1B, NDUFAF2, URB2, KIF23, RAD54B, TIMM9, GTSE1, EPOP, ZNF675, NKX2-5, SUPT16H, GCSH, HOXA5, ANAPC7, CCNB2,
RUVBL1, RP4-800G7.2, MRTO4, KIF4A, FBXO17, TRIM37, NUF2, AVPI1, CCT4, MGME1, DARS2, ARHGAP11A, CLTCL1, UBE2S, POLR1A, COPS3, POLQ, CBX2, ZWINT, SPAG5, SMARCD1, SF3B4, CCT3, KIFC1, MRPL30
